# JJN3

Organism: Homo sapiens
Source: Harmonizome dataset CCLE Cell Line Gene Mutation Profiles
Set type: cell line
Association: gene-cell line associations by mutation of gene in cell line
Measurement: gene mutation by hybrid capture sequencing

cell line derived from haematopoietic_and_lymphoid_tissue (Cancer Cell Line Encyclopedia)

Genes (82):
- ADAM17 (ADAM metallopeptidase domain 17)
- ADAM28 (ADAM metallopeptidase domain 28)
- AKAP12 (A-kinase anchoring protein 12)
- ALPK2 (alpha kinase 2)
- ARID1A (AT-rich interaction domain 1A)
- BCL3 (BCL3 transcription coactivator)
- BCR (BCR activator of RhoGEF and GTPase)
- CAMK2A (calcium/calmodulin dependent protein kinase II alpha)
- CDK10 (cyclin dependent kinase 10)
- CEP43 (centrosomal protein 43)
- CHRNB4 (cholinergic receptor nicotinic beta 4 subunit)
- CLK1 (CDC like kinase 1)
- CLTCL1 (clathrin heavy chain like 1)
- CREB3L2 (cAMP responsive element binding protein 3 like 2)
- CSMD3 (CUB and Sushi multiple domains 3)
- CUBN (cubilin)
- DAB1 (DAB adaptor protein 1)
- DCLK3 (doublecortin like kinase 3)
- DLC1 (DLC1 Rho GTPase activating protein)
- DST (dystonin)
- DYRK1A (dual specificity tyrosine phosphorylation regulated kinase 1A)
- EDN1 (endothelin 1)
- EIF4E (eukaryotic translation initiation factor 4E)
- EPHA6 (EPH receptor A6)
- EPHA8 (EPH receptor A8)
- EXT1 (exostosin glycosyltransferase 1)
- FANCA (FA complementation group A)
- FANCD2 (FA complementation group D2)
- FANCL (FA complementation group L)
- FGFR3 (fibroblast growth factor receptor 3)
- FN1 (fibronectin 1)
- GRIA3 (glutamate ionotropic receptor AMPA type subunit 3)
- GSDME (gasdermin E)
- HGF (hepatocyte growth factor)
- IGF1R (insulin like growth factor 1 receptor)
- IL6ST (interleukin 6 cytokine family signal transducer)
- ILK (integrin linked kinase)
- IRF4 (interferon regulatory factor 4)
- ISG15 (ISG15 ubiquitin like modifier)
- ITPR2 (inositol 1,4,5-trisphosphate receptor type 2)
- KLK7 (kallikrein related peptidase 7)
- LASP1 (LIM and SH3 protein 1)
- MAML3 (mastermind like transcriptional coactivator 3)
- MAP3K1 (mitogen-activated protein kinase kinase kinase 1)
- MAP3K11 (mitogen-activated protein kinase kinase kinase 11)
- MAP3K14 (mitogen-activated protein kinase kinase kinase 14)
- MAP3K4 (mitogen-activated protein kinase kinase kinase 4)
- MAPKBP1 (mitogen-activated protein kinase binding protein 1)
- MAST1 (microtubule associated serine/threonine kinase 1)
- MET (MET proto-oncogene, receptor tyrosine kinase)
- MIEN1 (migration and invasion enhancer 1)
- MLLT3 (MLLT3 super elongation complex subunit)
- NACA (nascent polypeptide associated complex subunit alpha)
- NAV3 (neuron navigator 3)
- NCAM1 (neural cell adhesion molecule 1)
- NCOA2 (nuclear receptor coactivator 2)
- NEK3 (NIMA related kinase 3)
- NFIA (nuclear factor I A)
- NIPBL (NIPBL cohesin loading factor)
- NPR1 (natriuretic peptide receptor 1)
- NR1H2 (nuclear receptor subfamily 1 group H member 2)
- PAX3 (paired box 3)
- PCDH15 (protocadherin related 15)
- PDE4DIP (phosphodiesterase 4D interacting protein)
- PDGFA (platelet derived growth factor subunit A)
- PIK3C2G (phosphatidylinositol-4-phosphate 3-kinase catalytic subunit type 2 gamma)
- PKHD1 (PKHD1 ciliary IPT domain containing fibrocystin/polyductin)
- PPM1E (protein phosphatase, Mg2+/Mn2+ dependent 1E)
- PRKDC (protein kinase, DNA-activated, catalytic subunit)
- SLC6A8 (solute carrier family 6 member 8)
- SMURF2 (SMAD specific E3 ubiquitin protein ligase 2)
- STIL (STIL centriolar assembly protein)
- STK31 (serine/threonine kinase 31)
- TCF21 (transcription factor 21)
- TIE1 (tyrosine kinase with immunoglobulin like and EGF like domains 1)
- TMEM123 (transmembrane protein 123)
- TNRC6B (trinucleotide repeat containing adaptor 6B)
- TP63 (tumor protein p63)
- TRIM42 (tripartite motif containing 42)
- TTBK1 (tau tubulin kinase 1)
- TTN (titin)
- VEGFC (vascular endothelial growth factor C)
